regulation of Notch signaling pathway
Xenopus tropicalis, Gene Ontology annotations

Any process that modulates the frequency, rate or extent of the Notch signaling pathway.

Identifier: GO:0008593
Synonyms: regulation of N signaling pathway; regulation of N signalling pathway; regulation of Notch signalling pathway
Parent terms: is a regulation of signal transduction
Regulates: regulates Notch signaling pathway
Child terms with annotated genes: negative regulation of Notch signaling pathway (4); positive regulation of Notch signaling pathway (3)
Aspect: biological process
Evidence codes: IBA biological aspect of ancestor; IEA electronic annotation; IMP mutant phenotype

Genes annotated directly (3):
- galnt11 (polypeptide N-acetylgalactosaminyltransferase 11): acts upstream of or within, IMP PMID:24226769 | involved in, IBA
- notch4 (notch 4): acts upstream of or within, IEA
- dll1 (delta-like 1): acts upstream of or within, IEA

Genes annotated directly: involved in, IBA (8):
- lfng (LFNG O-fucosylpeptide 3-beta-N-acetylglucosaminyltransferase)
- llgl1 (LLGL1, scribble cell polarity complex component)
- llgl2 (LLGL2, scribble cell polarity complex component)
- neurl1 (neuralized E3 ubiquitin protein ligase 1)
- neurl3 (neuralized E3 ubiquitin protein ligase 3)
- nle1 (notchless homolog 1)
- pofut1 (protein O-fucosyltransferase 1)
- rfng (RFNG O-fucosylpeptide 3-beta-N-acetylglucosaminyltransferase)

Further genes annotated to more specific terms (7):
dlk2, hif1an, mrpl4, poglut1, rita1, rmp64, tcim
